Organism: Homo sapiens
Source: DisGeNET, all sources
Class: Neoplastic Process

Score below 0.1, mostly text-mined (6):
BTK, BMI1, FH, SMUG1, IBTK, CLEC4D

Disease: Mantle cell lymphoma refractory
UMLS: C0855138
